Set: protein autoubiquitination
Species: Homo sapiens
Database: Harmonizome dataset GO Biological Process Annotations 2025
Description: The ubiquitination by a protein of one or more of its own amino acid residues, or residues on an identical protein. Ubiquitination occurs on the lysine residue by formation of an isopeptide crosslink. (Gene Ontology, GO_0051865)
Link: http://amigo.geneontology.org/amigo/term/GO:0051865
Set type: biological process
Association: gene-biological process associations from curated gene annotations
Measurement: association by literature curation

Genes (66):
- AMFR (autocrine motility factor receptor)
- ASB4 (ankyrin repeat and SOCS box containing 4)
- BFAR (bifunctional apoptosis regulator)
- BRCA1 (BRCA1 DNA repair associated)
- CNOT4 (CCR4-NOT transcription complex subunit 4)
- CUL3 (cullin 3)
- DDB2 (damage specific DNA binding protein 2)
- DTX3L (deltex E3 ubiquitin ligase 3L)
- ERCC8 (ERCC excision repair 8, CSA ubiquitin ligase complex subunit)
- ITCH (itchy E3 ubiquitin protein ligase)
- KLHL24 (kelch like family member 24)
- LOC122513141
- LRSAM1 (leucine rich repeat and sterile alpha motif containing 1)
- MARCHF5 (membrane associated ring-CH-type finger 5)
- MARCHF7 (membrane associated ring-CH-type finger 7)
- MDM2 (MDM2 proto-oncogene)
- NFX1 (nuclear transcription factor, X-box binding 1)
- OBI1 (ORC ubiquitin ligase 1)
- PRKN (parkin RBR E3 ubiquitin protein ligase)
- RAD18 (RAD18 E3 ubiquitin protein ligase)
- RAG1 (recombination activating 1)
- RCHY1 (ring finger and CHY zinc finger domain containing 1)
- RNF10 (ring finger protein 10)
- RNF11 (ring finger protein 11)
- RNF112 (ring finger protein 112)
- RNF115 (ring finger protein 115)
- RNF122 (ring finger protein 122)
- RNF13 (ring finger protein 13)
- RNF141 (ring finger protein 141)
- RNF146 (ring finger protein 146)
- RNF181 (ring finger protein 181)
- RNF183 (ring finger protein 183)
- RNF185 (ring finger protein 185)
- RNF186 (ring finger protein 186)
- RNF187 (ring finger protein 187)
- RNF19B (ring finger protein 19B)
- RNF208 (ring finger protein 208)
- RNF213 (ring finger protein 213)
- RNF220 (ring finger protein 220)
- RNF4 (ring finger protein 4)
- RNF41 (ring finger protein 41)
- RNF8 (ring finger protein 8)
- RNFT1 (ring finger protein, transmembrane 1)
- SH3RF1 (SH3 domain containing ring finger 1)
- SH3RF2 (SH3 domain containing ring finger 2)
- SH3RF3 (SH3 domain containing ring finger 3)
- STUB1 (STIP1 homology and U-box containing protein 1)
- TANK (TRAF family member associated NFKB activator)
- TRAF6 (TNF receptor associated factor 6)
- TRIM11 (tripartite motif containing 11)
- TRIM13 (tripartite motif containing 13)
- TRIM17 (tripartite motif containing 17)
- TRIM21 (tripartite motif containing 21)
- TRIM37 (tripartite motif containing 37)
- TRIM52 (tripartite motif containing 52)
- TRIM68 (tripartite motif containing 68)
- TRIM71 (tripartite motif containing 71)
- UBE2B (ubiquitin conjugating enzyme E2 B)
- UBE2D2 (ubiquitin conjugating enzyme E2 D2)
- UBE2D3 (ubiquitin conjugating enzyme E2 D3)
- UBE2T (ubiquitin conjugating enzyme E2 T)
- UBE3A (ubiquitin protein ligase E3A)
- UBE3D (ubiquitin protein ligase E3D)
- UHRF1 (ubiquitin like with PHD and ring finger domains 1)
- UHRF2 (ubiquitin like with PHD and ring finger domains 2)
- WWP2 (WW domain containing E3 ubiquitin protein ligase 2)
